Organism: Homo sapiens
Source: miEAA, miRPathDB GO Biological process mature

microRNAs (2):
- hsa-miR-129-2-3p
- hsa-miR-129-1-3p

microRNA set: postsynaptic membrane assembly
